Organism: Mus musculus
Source: Gene Ontology annotations
Aspect: biological process
Evidence codes: IBA biological aspect of ancestor; IDA direct assay; IEA electronic annotation; IMP mutant phenotype; ISO sequence orthology; ISS sequence or structural similarity

Genes annotated directly (34):
- Mir126a (microRNA 126a): acts upstream of or within, IDA PMID:18791161
- Cldn18 (claudin 18): involved in, IMP PMID:23299504
- Mirlet7e (microRNA let7e): acts upstream of or within, IDA PMID:18791161
- Mir466 (microRNA 466): acts upstream of or within, IDA PMID:18791161 | involved in, IEA
- Sfr1 (SWI5 dependent recombination repair 1): involved in, ISO
- Mir146 (microRNA 146): acts upstream of or within, IDA PMID:18791161
- Mir223 (microRNA 223): acts upstream of or within, IDA PMID:18791161
- Mir125b-1 (microRNA 125b-1): acts upstream of or within, IDA PMID:18791161
- Mir708 (microRNA 708): acts upstream of or within, IDA PMID:18791161
- Mir143 (microRNA 143): acts upstream of or within, IDA PMID:18791161
- Mir672 (microRNA 672): acts upstream of or within, IDA PMID:18791161
- Mir142 (microRNA 142): acts upstream of or within, IDA PMID:18791161
- Mir195a (microRNA 195a): acts upstream of or within, IDA PMID:18791161
- Naip6 (NLR family, apoptosis inhibitory protein 6): acts upstream of or within, IDA (occurs in epithelial cell; occurs in uterus) PMID:17901126
- Mir125a (microRNA 125a): acts upstream of or within, IDA PMID:18791161
- Naip2 (NLR family, apoptosis inhibitory protein 2): acts upstream of or within, IDA (occurs in epithelial cell; occurs in uterus) PMID:17901126
- Bcas3 (BCAS3 microtubule associated cell migration factor): involved in, ISS; ISO
- Mir145a (microRNA 145a): acts upstream of or within, IDA PMID:18791161
- Mir493 (microRNA 493): acts upstream of or within, IDA PMID:18791161 | involved in, IEA
- Sfrp1 (secreted frizzled-related protein 1): involved in, IDA PMID:18941195; IEA; ISO
- Mir486 (microRNA 486): acts upstream of or within, IDA PMID:18791161
- Mir207 (microRNA 207): acts upstream of or within, IDA PMID:18791161
- Mir148a (microRNA 148a): acts upstream of or within, IDA PMID:18791161
- Naip1 (NLR family, apoptosis inhibitory protein 1): acts upstream of or within, IMP (occurs in epithelial cell; occurs in uterus) PMID:17901126
- Trim24 (tripartite motif-containing 24): involved in, ISS; IEA; ISO
- Mir18 (microRNA 18): acts upstream of or within, IDA PMID:18791161
- Mir297-1 (microRNA 297-1): acts upstream of or within, IDA PMID:18791161
- Mir451a (microRNA 451a): acts upstream of or within, IDA PMID:18791161
- Esr1 (estrogen receptor 1 (alpha)): acts upstream of or within, IMP (occurs in epithelial cell; occurs in uterus) PMID:17901126 | involved in, IBA
- Mir206 (microRNA 206): acts upstream of or within, IDA PMID:18791161
- Mir574 (microRNA 574): acts upstream of or within, IDA PMID:18791161
- Ocstamp (osteoclast stimulatory transmembrane protein): involved in, IDA PMID:20882308
- Pelp1 (proline, glutamic acid and leucine rich protein 1): involved in, ISS; IEA; ISO
- Crhbp (corticotropin releasing hormone binding protein): involved in, ISS; ISO; IEA

Genes annotated directly: involved in, IEA; ISO (5):
Ar, Arid5a, Cdk12, Rara, Wbp2

Genes annotated directly: involved in, IEA (8):
- Mir466p (microRNA 466p)
- Mir466e (microRNA 466e)
- Mir466b-1 (microRNA 466b-1)
- Mir466b-8 (microRNA 466b-8)
- Mir466b-2 (microRNA 466b-2)
- Mdm2 (MDM2 proto-oncogene)
- Mir466c-1 (microRNA 466c-1)
- Mir466b-3 (microRNA 466b-3)

GO term: cellular response to estrogen stimulus
Any process that results in a change in state or activity of a cell (in terms of movement, secretion, enzyme production, gene expression, etc.) as a result of stimulus by an estrogen, C18 steroid hormones that can stimulate the development of female sexual characteristics.
Identifier: GO:0071391
Synonyms: cellular response to oestrogen stimulus
Parent terms: is a cellular response to hormone stimulus; is a response to estrogen
